Transcription factor: FUBP3 (far upstream element binding protein 3)
Species: Homo sapiens
Database: TransmiR v3, ChIP-seq

Level 1: binding at a predicted promoter (7):
hsa-mir-7-3, hsa-mir-12136, hsa-mir-4793, hsa-mir-4485, hsa-mir-3648-2, hsa-mir-10396a, hsa-mir-1302-10

Level 2: binding at a promoter supported by high-throughput data (1):
- hsa-mir-6859-3
